Mitochondrial Diabetes
Homo sapiens, Harmonizome dataset DisGeNET Gene-Disease Associations

Link: https://www.disgenet.org/browser/0/1/0/C4330695
Set type: disease
Association: gene-disease associations curated from genetic association studies
Measurement: genetic association by data aggregation from genome-wide association and other genetic association studies

Genes (7):
NEUROD1, MT-CO3, SOX13, GCK, HNF1A, CPE, GCG
